Therapeutic Target Database, clinical trial target

Drugs by highest clinical status
Phase 3: Epigallocatechin gallate (inhibitor)
Investigative: 2-Hexadecynoic acid (inhibitor); GALLOCATECHIN GALLATE (inhibitor); 3,7,3',4'-TETRAHYDROXYFLAVONE (inhibitor); (-)-CATECHINGALLATE (inhibitor); biochanin A (inhibitor); MORIN (inhibitor)

Function: Involved in unsaturated fatty acids biosynthesis. Catalyzes the dehydration of short chain beta-hydroxyacyl-ACPs and long chain saturated and unsaturated beta-hydroxyacyl-ACPs.
Synonyms: fabZ; Fatty acid synthesis protein; Beta-hydroxyacyl-ACP dehydratase; 17 kDa actomyosin component; (3R)-hydroxymyristoyl-[acyl-carrier-protein] dehydratase; (3R)-hydroxymyristoyl-ACP dehydrase
Gene: Malaria FabZ
Target: Plasmodium Beta-hydroxyacyl-ACP dehydratase (Malaria FabZ)
